Mesenchymal stromal cell, Adipose tissue
Mus musculus, CellMarker 2.0

Cell Ontology: CL:0000134
Papers: Markers of stemness in equine mesenchymal stem cells: a plea for uniformity. Theriogenology 2011 (PMID 21196039)
Tissue: Adipose tissue
Condition: normal

Marker genes (3):
- Anpep (alanyl aminopeptidase, membrane): review (PMID 21196039)
- Cd44 (CD44 antigen): review (PMID 21196039)
- Thy1 (thymus cell antigen 1, theta): reported as CD90; review (PMID 21196039)
